Set: APICAL JUNCTION COMPLEX
Species: Homo sapiens
Database: Enrichr library COMPARTMENTS Curated 2025
Set type: proteins located in a subcellular compartment
Resource: https://compartments.jensenlab.org/Search

Genes (110):
- FRMD4B (FERM domain containing 4B)
- SHROOM1 (shroom family member 1)
- CLDN22 (claudin 22)
- AMOTL1 (angiomotin like 1)
- PKN2 (protein kinase N2)
- USP53 (ubiquitin specific peptidase 53)
- MAGI2 (membrane associated guanylate kinase, WW and PDZ domain containing 2)
- PALS1 (protein associated with LIN7 1, MAGUK p55 family member)
- CLDN24 (claudin 24)
- FRMPD2 (FERM and PDZ domain containing 2)
- AMOT (angiomotin)
- NECTIN2 (nectin cell adhesion molecule 2)
- CDH5 (cadherin 5)
- CYTH3 (cytohesin 3)
- IGSF5 (immunoglobulin superfamily member 5)
- CLDN20 (claudin 20)
- MICALL2 (MICAL like 2)
- EPPK1 (epiplakin 1)
- MPP7 (MAGUK p55 scaffold protein 7)
- SHROOM3 (shroom family member 3)
- TBCD (tubulin folding cofactor D)
- CLDN25 (claudin 25)
- FZR1 (fizzy and cell division cycle 20 related 1)
- EPCAM (epithelial cell adhesion molecule)
- CRB3 (crumbs cell polarity complex component 3)
- CYTH1 (cytohesin 1)
- SORBS1 (sorbin and SH3 domain containing 1)
- CCDC85C (coiled-coil domain containing 85C)
- ASH1L (ASH1 like histone lysine methyltransferase)
- CLDN5 (claudin 5)
- PATJ (PATJ crumbs cell polarity complex component)
- ACTG1 (actin gamma 1)
- KIFC3 (kinesin family member C3)
- SYMPK (symplekin scaffold protein)
- MARVELD3 (MARVEL domain containing 3)
- DLG1 (discs large MAGUK scaffold protein 1)
- PROC (protein C, inactivator of coagulation factors Va and VIIIa)
- YBX3 (Y-box binding protein 3)
- NHERF4 (NHERF family PDZ scaffold protein 4)
- CLDN9 (claudin 9)
- AJM1 (apical junction component 1 homolog)
- JUP (junction plakoglobin)
- F11R (F11 receptor)
- TJP3 (tight junction protein 3)
- CLDN19 (claudin 19)
- POPDC1 (popeye domain cAMP effector 1)
- RIGI (RNA sensor RIG-I)
- CLDN14 (claudin 14)
- CLMP (CXADR like cell adhesion molecule)
- PARD6B (par-6 family cell polarity regulator beta)
- CRB1 (crumbs cell polarity complex component 1)
- LNX1 (ligand of numb-protein X 1)
- CXADR (CXADR cell adhesion molecule)
- RHOA (ras homolog family member A)
- CLDN2 (claudin 2)
- ECT2 (epithelial cell transforming 2)
- AOC1 (amine oxidase copper containing 1)
- NHS (NHS actin remodeling regulator)
- CGN (cingulin)
- CLDN23 (claudin 23)
- PLEKHA7 (pleckstrin homology domain containing A7)
- SAPCD2 (suppressor APC domain containing 2)
- CLDN12 (claudin 12)
- CLDN18 (claudin 18)
- RAB13 (RAB13, member RAS oncogene family)
- CLDN4 (claudin 4)
- SHROOM4 (shroom family member 4)
- CLDN1 (claudin 1)
- SHROOM2 (shroom family member 2)
- CLDN16 (claudin 16)
- STRN (striatin)
- SH3BP1 (SH3 domain binding protein 1)
- ARHGAP17 (Rho GTPase activating protein 17)
- CRB2 (crumbs cell polarity complex component 2)
- AMOTL2 (angiomotin like 2)
- OCLN (occludin)
- NECTIN3 (nectin cell adhesion molecule 3)
- TJP1 (tight junction protein 1)
- TGFBR1 (transforming growth factor beta receptor 1)
- RAP2C (RAP2C, member of RAS oncogene family)
- CLDN17 (claudin 17)
- OCEL1 (occludin/ELL domain containing 1)
- CGNL1 (cingulin like 1)
- FRMD4A (FERM domain containing 4A)
- CLDN3 (claudin 3)
- CLDN15 (claudin 15)
- CLDN34 (claudin 34)
- RAP2B (RAP2B, member of RAS oncogene family)
- WNK4 (WNK lysine deficient protein kinase 4)
- CLDN8 (claudin 8)
- POTEF (POTE ankyrin domain family member F)
- RAPGEF2 (Rap guanine nucleotide exchange factor 2)
- CAMSAP3 (calmodulin regulated spectrin associated protein family member 3)
- PLXDC1 (plexin domain containing 1)
- JAML (junction adhesion molecule like)
- WNK3 (WNK lysine deficient protein kinase 3)
- MARVELD2 (MARVEL domain containing 2)
- NPHP1 (nephrocystin 1)
- PARD3 (par-3 family cell polarity regulator)
- CLDN7 (claudin 7)
- POF1B (POF1B actin binding protein)
- PARD6A (par-6 family cell polarity regulator alpha)
- PARD3B (par-3 family cell polarity regulator beta)
- CLDN10 (claudin 10)
- CLDN11 (claudin 11)
- TJP2 (tight junction protein 2)
- UBN1 (ubinuclein 1)
- CLDN6 (claudin 6)
- MTDH (metadherin)
- VCL (vinculin)
